# Syndactyly type 3

Organism: Homo sapiens
Source: Enrichr library Rare Diseases GeneRIF Gene Lists
Set type: genes associated with a disease
Resource: https://www.ncbi.nlm.nih.gov/gene/about-generif

Genes (27):
- IFT38 (intraflagellar transport 38)
- BHLHA9 (basic helix-loop-helix family member a9)
- FOSL1 (FOS like 1, AP-1 transcription factor subunit)
- COL1A1 (collagen type I alpha 1 chain)
- FGFR1 (fibroblast growth factor receptor 1)
- FGFR2 (fibroblast growth factor receptor 2)
- GLI3 (GLI family zinc finger 3)
- LMBR1 (limb development membrane protein 1)
- DKK1 (dickkopf Wnt signaling pathway inhibitor 1)
- FGFR3 (fibroblast growth factor receptor 3)
- SOST (sclerostin)
- SPD3 (Synpolydactyly 3)
- CACNA1C (calcium voltage-gated channel subunit alpha1 C)
- BGLAP (bone gamma-carboxyglutamate protein)
- IKZF1 (IKAROS family zinc finger 1)
- COL3A1 (collagen type III alpha 1 chain)
- CBL (Cbl proto-oncogene)
- FBLN1 (fibulin 1)
- HOXD13 (homeobox D13)
- KRT74 (keratin 74)
- RUNX2 (RUNX family transcription factor 2)
- ITGA5 (integrin subunit alpha 5)
- TWIST1 (twist family bHLH transcription factor 1)
- GJA1 (gap junction protein alpha 1)
- TCF12 (transcription factor 12)
- ALPL (alkaline phosphatase, biomineralization associated)
- SP7 (Sp7 transcription factor)
